microRNA: hsa-miR-218-1-3p
Species: Homo sapiens
Database: DIANA-TarBase v9

Targets supported by HITS-CLIP (545):
MMD, VPS13B, B3GALT2, TNPO1, NSD1, UBQLN1, USP9X, MARCHF7, NFYA, CADM3, NSF, MYH11, RADX, NME5, NYAP2, CPEB1, PTGR1, IDH3G, NUP160, ATP6V1A, AARS1, NCOA1, EIF4E2, CAPNS1, ASNS,
STAM, CHD4, UBXN7, PFKL, OSBPL11, ITPR1, PLXNB2, THRAP3, DMXL2, SNX18, ADAMTS9, METTL5, PTPRN2, RRAS2, KDM1A, RYR2, SYNCRIP, CCDC6, ARL2, PCDH7, MAN1A2, C15orf40, ENSG00000290315, BRD3, MAOA,
CPT1C, RINT1, NDUFC2, VEZT, LGI1, CHUK, YBX3, PTK2, HERC2, ARHGAP21, GPCPD1, KATNIP, C3orf70, WIPF2, ABTB3, TAB3, IGF2R, PEX11B, H2BC13, APC, EIF3M, RMND5A, TJP1, ZNF280D, TRAK2,
PRKDC, GSPT1, PDS5B, EBF1, YME1L1, NFX1, KDM5A, TAOK1, SLC25A19, SRXN1, CDC27, IQGAP1, RORA, VMP1, BABAM1, THOC2, KMT2C, FERRY3, SERINC3, FRYL, ACTL6B, HOMEZ, FUBP1, APPBP2, ANKH,
NEMF, GAD2, PAF1, RAB39A, STAMBP, MAGED2, PSMC3, MOB1A, MAGT1, FLOT1, CPLX1, TOMM70, SCAP, MTMR6, PSMB6, CRIM1, GABBR1, PDE3A, LMBRD2, MANEA, MANBAL, MEX3C, LRP1B, MADD, SFPQ,
ASB3, DPY19L1, AAMP, GPI, DOCK4, PFKP, MAP1A, RPH3A, DGKH, GMEB2, PGK1, HDAC5, NIPA1, YY1, RTRAF, DIP2B, GORASP1, SESN1, MAEA, CAPRIN2, LNPEP, LRRFIP2, MYL12B, UGT8, PTPN5,
MAGEE1, MET, CAND1, GLCCI1, VAMP7, KCNF1, HECW2, HSP90AB1, ADAM23, WARS1, EPHA6, VPS4A, ACTN4, SALL3, AMOTL1, ITIH5, TRIM23, IPO5, UBQLN4, C17orf75, CCNC, GAN, KTN1, SYBU, COP1,
PCGF5, SNX30, NKAIN3, MTMR1, HIF1A, ARFGEF3, NIPAL3, ARL6IP1, SUCLA2, LRP8, ZNF605, ASPH, PREP, HCFC1, ZNF609, SNX14, TANC1, NCOA2, SCAF4, LRRC20, CYTH2, MYL12A, NBEA, DEPTOR, C1orf21,
UXT, HOMER1, RAB5A, SEMA5A, NRXN3, SLC39A9, KLHL36, CHD9, XRCC5, ZNF57, CPSF6, HUWE1, NKAIN2, KLHL15, SLC40A1, HENMT1, HSPH1, TRAFD1, UBR2, EDNRB, FUT9, AMPH, ACSL3, SLC33A2, BICD2,
MATR3, PLAA, ENSG00000260914, SRRT, FEM1B, NTM, GUSB, PTPRZ1, MCM5, ACSL1, MFSD6, CDH10, IL1RAPL1, BCAT1, CSNK1A1, MTCH1, ATG10, TGFBI, KCTD4, SLC29A3, EXT2, PUM2, OTULIN, ARMC6, GTF2A1,
SHOC2, NELFCD, MDH2, CSMD1, NUMBL, CLVS2, ERCC4, PABIR2, PUM1, NTNG2, RNGTT, EXTL1, TLN1, CUL1, ENSG00000256646, ENSG00000250349, MCTP1, SCN8A, POLR3B, DIPK1A, CCT8, EIF4G1, SPIN1, MED14, HEATR6,
USP22, CDH5, MAP1S, ARID4A, FAM20B, SLC1A3, ADGRB2, CREBBP, KANK2, PSD3, NOTCH2, ELOVL7, UBR5, LPIN2, COL23A1, TBL1XR1, PTGR3, NIF3L1, ARFGEF1, POLH, NFASC, ALAS1, BNIP3L, MAPK1, SLC6A17,
FMNL2, UBR3, HSPA4, MCM3AP, PRP4K, NEO1, ARHGAP39, IBTK, IKZF5, PTPRM, ARL2-SNX15, CLCC1, ZMYM2, WNK1, LGI2, CCDC184, BRWD3, GLG1, ACAA2, PCBP1, EDEM3, TIMM17A, FGF12, TRIO, MAN2A2,
ZEB2, CES1, PITRM1, ACOT7, RBX1, GUCY1B1, CHL1, METTL3, VPS13D, GRIA4, PLBD2, RETSAT, PRPF8, TOP1, MED30, RNF181, GYG1, ENSG00000285253, NBEAL1, GNAQ, UBE2V1, CDH18, NOL10, ATP11B, COL4A1,
GGCX, NCAM1, PREX1, ENSG00000270299, GFRA2, TPI1, MX2, KRR1, CHKA, RBM33, TTC7B, MBNL2, CAPRIN1, MYT1L, LTBP1, ECHS1, DGKB, TGFBR1, ADGRB3, SPTLC2, MYC, CCT7, C7orf25, DGKI, TENM2,
CRYL1, CYYR1, ARCN1, ATRN, CLSTN3, LATS1, FAM8A1, SPG11, GRIN1, TIAM2, PARP8, WAC, PLCB1, ARHGEF4, SORL1, SPTLC1, RAB11FIP2, POLR3A, ZBED1, NUP153, RTF2, ALDOC, TCF4, PABPC1, PEDS1-UBE2V1,
KIF13A, ADORA2B, ENSG00000268465, TSPYL5, SEC23B, SCCPDH, B4GALT6, SLCO1C1, MAP2K6, GTPBP8, ENSG00000255339, ENSG00000260836, PSMD14, AGO2, TM2D1, RB1CC1, RPL35A, ZBTB44, GLCE, CSRNP3, EPM2AIP1, SLC12A2, ATP2B4, SLITRK2, NME1,
DLGAP2, LRP1, AP1B1, NTRK3, TOR1AIP1, LARP4B, SMURF1, SRPK2, SEPTIN7, FBXO16, GOLGA3, SMG1, ENSG00000289720, HSF2, SLC31A1, EPHX1, NAV2, RBM5, QRICH1, ITGAV, SNRNP200, SORCS1, IL1R1, KIDINS220, EMC2,
NCAM2, ACO1, ECPAS, CD53, CADM2, CDH8, SH3GL3, TNIK, WWP1, ENSG00000288683, DOCK7, KCNA3, MED23, MAN2A1, CD9, DNAJC7, FHOD3, EPHA4, PFKFB2, TRMT112, BLVRB, ZNF708, JMJD6, PIP4P1, BIRC2,
CACNB1, VWF, RPUSD3, SBF2, CRTAC1, KIAA0232, UBQLN2, CEP350, PABPC4, PCDH1, HSPA9, OSBPL3, SRSF4, CNKSR2, CSMD2, RTN3, LTN1, GARNL3, KMT2A, RETREG1, CELF3, PRKAB2, CLOCK, CCDC91, CLVS1,
DST, PRMT6, CNN3, IPO9, GGA3, CLCN6, NDUFB8, BLTP1, AGT, GPS1, SBNO1, SCN1A, ARHGAP29, FN1, RNF20, TSHZ2, SRL, HNRNPC, ENSG00000269307, TUBA8, CACNA1E, CSDE1, TP53INP2, CD81, GSN,
STARD9, TSPAN7, KIF1B, DMXL1, NME1-NME2, G2E3, ETFA, SRCAP, BDH1, RHOB, PSME3IP1, MYCBP2, ENSG00000285238, UPF2, TGFBR2, NEGR1, NRDC, SMAP1, ZBED8, PTPRK

Targets supported by HITS-CLIP, PAR-CLIP (1):
ESYT1

Targets supported by Luciferase Reporter Assay (3):
- ROBO1 (roundabout guidance receptor 1)
- GJA1 (gap junction protein alpha 1)
- BIRC5 (baculoviral IAP repeat containing 5)

Targets supported by PAR-CLIP (9):
- ACTR1A (actin related protein 1A)
- ALDH18A1 (aldehyde dehydrogenase 18 family member A1)
- CACNA1H (calcium voltage-gated channel subunit alpha1 H)
- CDHR5 (cadherin related family member 5)
- IP6K2 (inositol hexakisphosphate kinase 2)
- MCMBP (minichromosome maintenance complex binding protein)
- MTMR4 (myotubularin related protein 4)
- SFXN1 (sideroflexin 1)
- SLC38A1 (solute carrier family 38 member 1)
